# TG(16:1(9Z)/18:1(11Z)/20:3(5Z,8Z,11Z))

Organism: Homo sapiens
Source: Harmonizome dataset HMDB Metabolites of Enzymes
Set type: metabolite
Association: protein-metabolite associations by manual literature curation
Measurement: association by literature curation

Genes (34):
- APOA1 (apolipoprotein A1)
- APOA4 (apolipoprotein A4)
- APOA5 (apolipoprotein A5)
- APOB (apolipoprotein B)
- APOC3 (apolipoprotein C3)
- APOE (apolipoprotein E)
- CD36 (CD36 molecule (CD36 blood group))
- CEL (carboxyl ester lipase)
- CES1 (carboxylesterase 1)
- CETP (cholesteryl ester transfer protein)
- CPT1A (carnitine palmitoyltransferase 1A)
- CPT1B (carnitine palmitoyltransferase 1B)
- CPT2 (carnitine palmitoyltransferase 2)
- DGAT1 (diacylglycerol O-acyltransferase 1)
- DGAT2 (diacylglycerol O-acyltransferase 2)
- LIPA (lipase A, lysosomal acid type)
- LIPC (lipase C, hepatic type)
- LIPE (lipase E, hormone sensitive type)
- LIPF (lipase F, gastric type)
- LIPG (lipase G, endothelial type)
- LPL (lipoprotein lipase)
- MGLL (monoglyceride lipase)
- MOGAT1 (monoacylglycerol O-acyltransferase 1)
- MOGAT2 (monoacylglycerol O-acyltransferase 2)
- MOGAT3 (monoacylglycerol O-acyltransferase 3)
- MTTP (microsomal triglyceride transfer protein)
- P4HB (prolyl 4-hydroxylase subunit beta)
- PLB1 (phospholipase B1)
- PNLIP (pancreatic lipase)
- PNLIPRP1 (pancreatic lipase related protein 1)
- PNLIPRP2 (pancreatic lipase related protein 2 (gene/pseudogene))
- PNPLA3 (patatin like domain 3, 1-acylglycerol-3-phosphate O-acyltransferase)
- PNPLA4 (patatin like domain 4, phospholipase and triacylglycerol lipase)
- SLC27A1 (solute carrier family 27 member 1)

Link: http://www.hmdb.ca/metabolites/HMDB48615
